# vacuolar transport

Organism: Candida tropicalis MYA-3404
Source: Gene Ontology annotations
Aspect: biological process
Evidence codes: IEA electronic annotation

The directed movement of substances into, out of or within a vacuole.

Genes annotated directly (3):
- PEP7 (Pep7p): acts upstream of or within, IEA
- PEP8 (retromer subunit): acts upstream of or within, IEA
- VPS34 (phosphatidylinositol 3-kinase): acts upstream of or within, IEA

Further genes annotated to more specific terms (11):
- APS3 (Aps3p)
- ATG9 (autophagy protein)
- BRO1 (Bro1p)
- SNF7 (ESCRT-III subunit protein)
- SPO72 (Spo72p)
- VPS1 (dynamin-like GTPase)
- VPS21 (Rab family GTPase)
- VPS36 (ESCRT-II subunit protein)
- VPS4 (AAA family ATPase)
- YPT52 (Rab family GTPase)
- YPT53 (Rab family GTPase)

Identifier: GO:0007034
Parent terms: is a intracellular transport
Child terms with annotated genes: protein targeting to vacuole (9); Golgi to vacuole transport (1); endocytosed protein transport to vacuole (1); late endosome to vacuole transport (4)
